BOK-AS1
Homo sapiens, Enrichr library lncHUB lncRNA Co-Expression

Set type: genes whose expression correlates most with the named gene across public RNA-seq samples
Resource: https://amp.pharm.mssm.edu/lnchub/

Genes (100):
- HNF4A (hepatocyte nuclear factor 4 alpha)
- OPLAH (5-oxoprolinase, ATP-hydrolysing)
- SLC35E4 (solute carrier family 35 member E4)
- CYP2S1 (cytochrome P450 family 2 subfamily S member 1)
- NCLN (nicalin)
- THEM6 (thioesterase superfamily member 6)
- GPR35 (G protein-coupled receptor 35)
- MPST (mercaptopyruvate sulfurtransferase)
- PHLDA2 (pleckstrin homology like domain family A member 2)
- VIL1 (villin 1)
- ANKS4B (ankyrin repeat and sterile alpha motif domain containing 4B)
- PLCB3 (phospholipase C beta 3)
- PRELID1 (PRELI domain containing 1)
- COX19 (cytochrome c oxidase assembly factor COX19)
- SH3D19 (SH3 domain containing 19)
- COMTD1 (catechol-O-methyltransferase domain containing 1)
- ZNF771 (zinc finger protein 771)
- PDSS1 (decaprenyl diphosphate synthase subunit 1)
- ADAP1 (ArfGAP with dual PH domains 1)
- NOXO1 (NADPH oxidase organizer 1)
- SLC39A4 (solute carrier family 39 member 4)
- NRARP (NOTCH regulated ankyrin repeat protein)
- XK (X-linked Kx blood group antigen, Kell and VPS13A binding protein)
- KLF16 (KLF transcription factor 16)
- GMDS (GDP-mannose 4,6-dehydratase)
- EBPL (EBP like)
- GPX2 (glutathione peroxidase 2)
- ADAT3 (adenosine deaminase tRNA specific 3)
- FUT3 (fucosyltransferase 3 (Lewis blood group))
- NOB1 (NIN1 (RPN12) binding protein 1 homolog)
- FOXA2 (forkhead box A2)
- LHFPL5 (LHFPL tetraspan subfamily member 5)
- SLC67A2 (solute carrier family 67 member 2)
- CTU1 (cytosolic thiouridylase subunit 1)
- POLRMT (RNA polymerase mitochondrial)
- EFNA2 (ephrin A2)
- TMEM160 (transmembrane protein 160)
- DGAT1 (diacylglycerol O-acyltransferase 1)
- FUT5 (fucosyltransferase 5)
- HDHD3 (haloacid dehalogenase like hydrolase domain containing 3)
- ZDHHC12 (zDHHC palmitoyltransferase 12)
- RPS10 (ribosomal protein S10)
- CDX1 (caudal type homeobox 1)
- MFSD11 (major facilitator superfamily domain containing 11)
- EPS8L3 (EPS8 signaling adaptor L3)
- GAL3ST2 (galactose-3-O-sulfotransferase 2)
- SIGMAR1 (sigma receptor chaperone 1)
- TOR4A (torsin family 4 member A)
- NR1I2 (nuclear receptor subfamily 1 group I member 2)
- MRPL4 (mitochondrial ribosomal protein L4)
- B3GNT3 (UDP-GlcNAc:betaGal beta-1,3-N-acetylglucosaminyltransferase 3)
- TMEM150B (transmembrane protein 150B)
- MISP (mitotic spindle positioning)
- TMEM238 (transmembrane protein 238)
- LRFN4 (leucine rich repeat and fibronectin type III domain containing 4)
- NAPRT (nicotinate phosphoribosyltransferase)
- CAPN15 (calpain 15)
- PRR7 (proline rich 7, synaptic)
- HPDL (4-hydroxyphenylpyruvate dioxygenase like)
- LLGL2 (LLGL scribble cell polarity complex component 2)
- FBXL6 (F-box and leucine rich repeat protein 6)
- PPA1 (inorganic pyrophosphatase 1)
- MARS2 (methionyl-tRNA synthetase 2, mitochondrial)
- BOK (BCL2 family apoptosis regulator BOK)
- FBRSL1 (fibrosin like 1)
- RPS15 (ribosomal protein S15)
- PKP2 (plakophilin 2)
- TRABD2A (TraB domain containing 2A)
- ASCL2 (achaete-scute family bHLH transcription factor 2)
- IFRD2 (interferon related developmental regulator 2)
- STPG4 (sperm-tail PG-rich repeat containing 4)
- C8orf82 (chromosome 8 open reading frame 82)
- ZBTB7A (zinc finger and BTB domain containing 7A)
- ZNF598 (zinc finger protein 598, E3 ubiquitin ligase)
- SLC52A2 (solute carrier family 52 member 2)
- FERMT1 (FERM domain containing kindlin 1)
- UBE2F-SCLY (UBE2F-SCLY readthrough (NMD candidate))
- CDX2 (caudal type homeobox 2)
- ZNF511 (zinc finger protein 511)
- ZFPM1 (zinc finger protein, FOG family member 1)
- MEX3D (mex-3 RNA binding family member D)
- ACSL5 (acyl-CoA synthetase long chain family member 5)
- GRIN2D (glutamate ionotropic receptor NMDA type subunit 2D)
- SACK1H (scaffolding CK1 anchoring protein H)
- DNAAF5 (dynein axonemal assembly factor 5)
- RNF126 (ring finger protein 126)
- EPPK1 (epiplakin 1)
- RAB5IF (RAB5 interacting factor)
- F8A2 (coagulation factor VIII associated 2)
- YDJC (YdjC chitooligosaccharide deacetylase homolog)
- FUT2 (fucosyltransferase 2 (H blood group))
- PLK1 (polo like kinase 1)
- VDAC2 (voltage dependent anion channel 2)
- IL17A (interleukin 17A)
- MGAT4B (alpha-1,3-mannosyl-glycoprotein 4-beta-N-acetylglucosaminyltransferase B)
- TMEM45B (transmembrane protein 45B)
- SMAGP (small cell adhesion glycoprotein)
- EPHB2 (EPH receptor B2)
- CDC42EP5 (CDC42 effector protein 5)
- CLUH (CLUH binding protein of NUMT mRNA)
